# rRNA (adenine-N6-)-methyltransferase activity

Organism: Gallus gallus
Source: Gene Ontology annotations
Aspect: molecular function
Evidence codes: IBA biological aspect of ancestor; IEA electronic annotation

Catalysis of the reaction: adenosine in rRNA + S-adenosyl-L-methionine = H+ + N(6)-methyladenosine in rRNA + S-adenosyl-L-homocysteine.

Genes annotated directly (1):
- ZCCHC4 (zinc finger CCHC-type containing 4): enables, IEA; IBA

Identifier: GO:0008988
Parent terms: is a N-methyltransferase activity; is a rRNA (adenine) methyltransferase activity
